RWJ-51084
Homo sapiens, Probes & Drugs

Targets (5):
- TPSG1 (tryptase gamma 1): biochemical pActivity 7.06
- TPSAB1 (tryptase alpha/beta 1): biochemical pActivity 7.06
- TPSD1 (tryptase delta 1): biochemical pActivity 7.06
- F2 (coagulation factor II, thrombin): biochemical pActivity 4.91
- PRSS1 (serine protease 1): inhibitor; covalent; biochemical pActivity 7.52
